stem cell development (GO:0048864)
Rattus norvegicus, miEAA, GO Annotations indirect mature

microRNAs (4):
- rno-miR-34a-5p
- rno-miR-1-3p
- rno-miR-15b-5p
- rno-miR-16-5p
